# Darier Disease, Segmental

Organism: Homo sapiens
Source: Rat Genome Database disease ontology annotations
Evidence codes: IAGP association of genotype and phenotype

Genes annotated directly (1):
- ATP2A2 (ATPase sarcoplasmic/endoplasmic reticulum Ca2+ transporting 2): IAGP from ClinVar

Identifier: DOID:9001636
Parent terms: is a keratosis follicularis
